Kinase: CDK19 (cyclin dependent kinase 19)
Species: Homo sapiens
Database: KEA3, HIPPIE library
Content: binding partners from HIPPIE

Interacting proteins (66):
- APOD (apolipoprotein D)
- AZGP1 (alpha-2-glycoprotein 1, zinc-binding)
- BCL6 (BCL6 transcription repressor)
- BIRC8 (baculoviral IAP repeat containing 8)
- CCNC (cyclin C)
- CDK19 (cyclin dependent kinase 19)
- CDK7 (cyclin dependent kinase 7)
- CDK8 (cyclin dependent kinase 8)
- CDK9 (cyclin dependent kinase 9)
- CLU (clusterin)
- COMMD4 (COMM domain containing 4)
- CTCF (CCCTC-binding factor)
- CUTA (cutA divalent cation tolerance homolog)
- CYRIB (CYFIP related Rac1 interactor B)
- ESR2 (estrogen receptor 2)
- FKBP15 (FKBP prolyl isomerase family member 15)
- GNAQ (G protein subunit alpha q)
- GPN1 (GPN-loop GTPase 1)
- HNRNPL (heterogeneous nuclear ribonucleoprotein L)
- IGFBP6 (insulin like growth factor binding protein 6)
- LZIC (leucine zipper and CTNNBIP1 domain containing)
- MASP1 (MBL associated serine protease 1)
- MED1 (mediator complex subunit 1)
- MED10 (mediator complex subunit 10)
- MED11 (mediator complex subunit 11)
- MED12 (mediator complex subunit 12)
- MED12L (mediator complex subunit 12L)
- MED13 (mediator complex subunit 13)
- MED13L (mediator complex subunit 13L)
- MED14 (mediator complex subunit 14)
- MED15 (mediator complex subunit 15)
- MED16 (mediator complex subunit 16)
- MED17 (mediator complex subunit 17)
- MED18 (mediator complex subunit 18)
- MED19 (mediator complex subunit 19)
- MED20 (mediator complex subunit 20)
- MED21 (mediator complex subunit 21)
- MED22 (mediator complex subunit 22)
- MED23 (mediator complex subunit 23)
- MED24 (mediator complex subunit 24)
- MED26 (mediator complex subunit 26)
- MED27 (mediator complex subunit 27)
- MED28 (mediator complex subunit 28)
- MED29 (mediator complex subunit 29)
- MED30 (mediator complex subunit 30)
- MED31 (mediator complex subunit 31)
- MED4 (mediator complex subunit 4)
- MED6 (mediator complex subunit 6)
- MED7 (mediator complex subunit 7)
- MED8 (mediator complex subunit 8)
- MED9 (mediator complex subunit 9)
- MRPS31 (mitochondrial ribosomal protein S31)
- MYCBPAP (MYCBP associated protein)
- MYEF2 (myelin expression factor 2)
- NIFK (nucleolar protein interacting with the FHA domain of MKI67)
- PIP (prolactin induced protein)
- PRMT5 (protein arginine methyltransferase 5)
- RB1CC1 (RB1 inducible coiled-coil 1)
- RNPC3 (RNA binding region (RNP1, RRM) containing 3)
- SMARCA4 (SWI/SNF related BAF chromatin remodeling complex subunit ATPase 4)
- SRSF7 (serine and arginine rich splicing factor 7)
- STK38 (serine/threonine kinase 38)
- SUZ12 (SUZ12 polycomb repressive complex 2 subunit)
- TP53BP1 (tumor protein p53 binding protein 1)
- WDR77 (WD repeat domain 77)
- ZC3H13 (zinc finger CCCH-type containing 13)
